GO term: organelle disassembly
Species: Danio rerio
Database: Gene Ontology annotations
Description: The disaggregation of an organelle into its constituent components.
Identifier: GO:1903008
Synonyms: organelle degradation
Parent terms: is a organelle organization; is a cellular component disassembly
Child terms with annotated genes: ribosome disassembly (16); spindle disassembly (3); Golgi disassembly (1)
Aspect: biological process
Evidence codes: IMP mutant phenotype

Genes annotated directly (1):
- plaat1 (phospholipase A and acyltransferase 1): involved in, IMP PMID:33854238

Further genes annotated to more specific terms (20):
afg2b, ascc3, ddrgk1, gfm2, hbs1l, ltn1, mtrfr, nemf, pelo, rack1, rnf14, rnf25, skic8, spast, trip4, ufl1, ufsp2, vcp, vrk1, znf598
